Phenotype: excess prospore membrane present
Species: Schizosaccharomyces pombe
Database: PomBase single-locus phenotype annotations
Description: A physical cellular phenotype in which cells contain more prospore membrane than normal. Excess prospore membrane may take the form of bubble-like structures continuous with the rest of the membrane.
Identifier: FYPO:0004954
Synonyms: excess forespore membrane present; prospore membrane present in greater amount
Parent terms: is a abnormal prospore membrane

Genes whose perturbation gives this phenotype (2):
- pik3 (phosphatidylinositol 3-kinase Pik3): pik3delta (deletion, microscopy) PMID:17951524
- sst4 (ESCRT 0 complex subunit sst4): sst4-R193A (amino_acid_mutation, Not assayed or wild type, microscopy) PMID:17951524; sst4delta (deletion, microscopy) PMID:17951524
